Gene list: TG(20:1(11Z)/22:1(13Z)/22:1(13Z))
Species: Homo sapiens
Database: Harmonizome dataset HMDB Metabolites of Enzymes
Link: http://www.hmdb.ca/metabolites/HMDB50549
Set type: metabolite
Association: protein-metabolite associations by manual literature curation
Measurement: association by literature curation

Genes (34):
- PNPLA3 (patatin like domain 3, 1-acylglycerol-3-phosphate O-acyltransferase)
- APOE (apolipoprotein E)
- CPT1A (carnitine palmitoyltransferase 1A)
- CETP (cholesteryl ester transfer protein)
- MOGAT3 (monoacylglycerol O-acyltransferase 3)
- CPT2 (carnitine palmitoyltransferase 2)
- P4HB (prolyl 4-hydroxylase subunit beta)
- CEL (carboxyl ester lipase)
- APOA5 (apolipoprotein A5)
- LIPG (lipase G, endothelial type)
- SLC27A1 (solute carrier family 27 member 1)
- LIPF (lipase F, gastric type)
- MOGAT1 (monoacylglycerol O-acyltransferase 1)
- APOB (apolipoprotein B)
- PNLIP (pancreatic lipase)
- CD36 (CD36 molecule (CD36 blood group))
- PNLIPRP1 (pancreatic lipase related protein 1)
- MGLL (monoglyceride lipase)
- APOC3 (apolipoprotein C3)
- PLB1 (phospholipase B1)
- DGAT2 (diacylglycerol O-acyltransferase 2)
- APOA4 (apolipoprotein A4)
- PNLIPRP2 (pancreatic lipase related protein 2 (gene/pseudogene))
- MTTP (microsomal triglyceride transfer protein)
- LPL (lipoprotein lipase)
- CPT1B (carnitine palmitoyltransferase 1B)
- MOGAT2 (monoacylglycerol O-acyltransferase 2)
- LIPA (lipase A, lysosomal acid type)
- LIPE (lipase E, hormone sensitive type)
- APOA1 (apolipoprotein A1)
- PNPLA4 (patatin like domain 4, phospholipase and triacylglycerol lipase)
- LIPC (lipase C, hepatic type)
- CES1 (carboxylesterase 1)
- DGAT1 (diacylglycerol O-acyltransferase 1)
